microRNA set: GO0002116 semaphorin receptor complex
Species: Homo sapiens
Database: miEAA, miRWalk GO mature

microRNAs (15):
hsa-miR-1-3p, hsa-miR-10b-5p, hsa-miR-124-3p, hsa-miR-146a-3p, hsa-miR-16-5p, hsa-miR-17-5p, hsa-miR-181a-5p, hsa-miR-186-5p, hsa-miR-20a-5p, hsa-miR-214-3p, hsa-miR-26b-5p, hsa-miR-331-3p, hsa-miR-335-5p, hsa-miR-484, hsa-miR-615-3p
